# PD233602

Organism: Homo sapiens
Source: Probes & Drugs

Targets (7):
- HPGD (15-hydroxyprostaglandin dehydrogenase): biochemical pActivity 4.5
- SMN1 (survival of motor neuron 1, telomeric): biochemical pActivity 7.1
- HSD17B10 (hydroxysteroid 17-beta dehydrogenase 10): biochemical pActivity 5.5
- CASP7 (caspase 7): biochemical pActivity 5.8
- KDM4E (lysine demethylase 4E): biochemical pActivity 5.45
- CASP1 (caspase 1): biochemical pActivity 5.9
- ALDH1A1 (aldehyde dehydrogenase 1 family member A1): biochemical pActivity 5.0
